negative regulation of collagen biosynthetic process
Bos taurus, Gene Ontology annotations

Any process that stops, prevents, or reduces the frequency, rate or extent of the chemical reactions and pathways resulting in the formation of collagen, any of a group of fibrous proteins of very high tensile strength that form the main component of connective tissue in animals.

Identifier: GO:0032966
Synonyms: negative regulation of collagen anabolism; negative regulation of collagen biosynthesis; negative regulation of collagen formation; negative regulation of collagen synthesis
Parent terms: is a negative regulation of biosynthetic process; is a negative regulation of collagen metabolic process; is a regulation of collagen biosynthetic process
Regulates: negatively regulates collagen biosynthetic process
Aspect: biological process
Evidence codes: IEA electronic annotation

Genes annotated directly (2):
- IL6 (interleukin 6): involved in, IEA
- EMILIN1 (elastin microfibril interfacer 1): involved in, IEA
